# HIV Infection

Organism: Homo sapiens
Source: miEAA, miRPathDB Reactome mature

microRNAs (27):
- hsa-miR-1180-3p
- hsa-miR-1200
- hsa-miR-15a-5p
- hsa-miR-15b-5p
- hsa-miR-16-5p
- hsa-miR-186-5p
- hsa-miR-193b-3p
- hsa-miR-195-5p
- hsa-miR-224-5p
- hsa-miR-31-3p
- hsa-miR-31-5p
- hsa-miR-324-3p
- hsa-miR-324-5p
- hsa-miR-331-3p
- hsa-miR-376a-2-5p
- hsa-miR-423-3p
- hsa-miR-4324
- hsa-miR-4760-3p
- hsa-miR-484
- hsa-miR-615-3p
- hsa-miR-624-5p
- hsa-miR-6508-5p
- hsa-miR-651-3p
- hsa-miR-652-3p
- hsa-miR-8067
- hsa-miR-92a-3p
- hsa-miR-96-3p
